# FKBP1B

Organism: Homo sapiens
Source: Harmonizome dataset Pathway Commons Protein-Protein Interactions
Set type: interacting protein
Association: protein-protein associations from low-throughput or high-throughput protein-protein interaction data
Measurement: association by data aggregation

FK506 binding protein 1B, 12.6 kDa. The protein encoded by this gene is a member of the immunophilin protein family, which play a role in immunoregulation and basic cellular processes involving protein folding and trafficking. This encoded protein is a cis-trans prolyl isomerase that binds the immunosuppressants FK506 and rapamycin. It is highly similar to the FK506-binding protein 1A. Its physiological role is thought to be in excitation-contraction coupling in cardiac muscle. There are two alternatively spliced transcript variants of this gene encoding different isoforms. [provided by RefSeq, Jul 2008] (NCBI Entrez Gene Database, 2281)

Genes (102):
- CNGA1 (cyclic nucleotide gated channel subunit alpha 1)
- PPP3CB (protein phosphatase 3 catalytic subunit beta)
- STX1A (syntaxin 1A)
- TNNC1 (troponin C1, slow skeletal and cardiac type)
- MYL3 (myosin light chain 3)
- RAB3A (RAB3A, member RAS oncogene family)
- ITGA1 (integrin subunit alpha 1)
- RYR2 (ryanodine receptor 2)
- GRIN2C (glutamate ionotropic receptor NMDA type subunit 2C)
- PYGB (glycogen phosphorylase B)
- PRKCB (protein kinase C beta)
- STXBP1 (syntaxin binding protein 1)
- TPM3 (tropomyosin 3)
- SYT5 (synaptotagmin 5)
- PRKCD (protein kinase C delta)
- VAMP2 (vesicle associated membrane protein 2)
- CALD1 (caldesmon 1)
- LMOD1 (leiomodin 1)
- PYGM (glycogen phosphorylase, muscle associated)
- PXN (paxillin)
- TTN (titin)
- RASGRP1 (RAS guanyl releasing protein 1)
- PPFIA4 (PPFI scaffold protein A4)
- TLN1 (talin 1)
- NFATC3 (nuclear factor of activated T cells 3)
- GRIN1 (glutamate ionotropic receptor NMDA type subunit 1)
- PYGL (glycogen phosphorylase L)
- BMPR1B (bone morphogenetic protein receptor type 1B)
- DMD (dystrophin)
- TPM2 (tropomyosin 2)
- RASGRF1 (Ras protein specific guanine nucleotide releasing factor 1)
- TGFBR1 (transforming growth factor beta receptor 1)
- ACTG2 (actin gamma 2, smooth muscle)
- NFATC2 (nuclear factor of activated T cells 2)
- CAMK2D (calcium/calmodulin dependent protein kinase II delta)
- MYL6 (myosin light chain 6)
- MYL4 (myosin light chain 4)
- ACTN2 (actinin alpha 2)
- NFATC1 (nuclear factor of activated T cells 1)
- MYH3 (myosin heavy chain 3)
- SNAP25 (synaptosome associated protein 25)
- MYBPC2 (myosin binding protein C2)
- RIMS1 (regulating synaptic membrane exocytosis 1)
- PPP3CA (protein phosphatase 3 catalytic subunit alpha)
- PPP3R1 (protein phosphatase 3 regulatory subunit B, alpha)
- TNNT1 (troponin T1, slow skeletal type)
- TPM1 (tropomyosin 1)
- DLG4 (discs large MAGUK scaffold protein 4)
- MYBPC3 (myosin binding protein C3)
- TCAP (titin-cap)
- AKAP9 (A-kinase anchoring protein 9)
- GRIN2D (glutamate ionotropic receptor NMDA type subunit 2D)
- TNNI1 (troponin I1, slow skeletal type)
- CALM1 (calmodulin 1)
- ACTN3 (actinin alpha 3)
- VIM (vimentin)
- RHO (rhodopsin)
- RASGRF2 (Ras protein specific guanine nucleotide releasing factor 2)
- PPFIA3 (PPFI scaffold protein A3)
- MYL1 (myosin light chain 1)
- MYBPC1 (myosin binding protein C1)
- BMPR1A (bone morphogenetic protein receptor type 1A)
- TMOD1 (tropomodulin 1)
- UNC13B (unc-13 homolog B)
- RASGRP2 (RAS guanyl releasing protein 2)
- TNNT3 (troponin T3, fast skeletal type)
- TNNT2 (troponin T2, cardiac type)
- PRKCZ (protein kinase C zeta)
- PLA2G4A (phospholipase A2 group IVA)
- PRKCA (protein kinase C alpha)
- SYT1 (synaptotagmin 1)
- TSPOAP1 (TSPO associated protein 1)
- MYL9 (myosin light chain 9)
- MYH8 (myosin heavy chain 8)
- DES (desmin)
- MYH11 (myosin heavy chain 11)
- VCL (vinculin)
- NEFL (neurofilament light chain)
- CAMK2G (calcium/calmodulin dependent protein kinase II gamma)
- NEB (nebulin)
- CAMK2B (calcium/calmodulin dependent protein kinase II beta)
- CPLX1 (complexin 1)
- CNGB1 (cyclic nucleotide gated channel subunit beta 1)
- ACTA2 (actin alpha 2, smooth muscle)
- MYL6B (myosin light chain 6B)
- ITGB5 (integrin subunit beta 5)
- MYL2 (myosin light chain 2)
- PPFIA1 (PPFI scaffold protein A1)
- PPFIA2 (PPFI scaffold protein A2)
- CAMK2A (calcium/calmodulin dependent protein kinase II alpha)
- MYL12B (myosin light chain 12B)
- MYH6 (myosin heavy chain 6)
- TPM4 (tropomyosin 4)
- SLC17A7 (solute carrier family 17 member 7)
- SORBS3 (sorbin and SH3 domain containing 3)
- TNNC2 (troponin C2, fast skeletal type)
- GRIN2B (glutamate ionotropic receptor NMDA type subunit 2B)
- TNNI3 (troponin I3, cardiac type)
- GRIN2A (glutamate ionotropic receptor NMDA type subunit 2A)
- RASGRP4 (RAS guanyl releasing protein 4)
- TNNI2 (troponin I2, fast skeletal type)
- SORBS1 (sorbin and SH3 domain containing 1)

Link: http://www.ncbi.nlm.nih.gov/gene/2281
